intestinal pseudo-obstruction
Mus musculus, Rat Genome Database disease ontology annotations

A colonic disease that is characterized by bowel obstruction resulting from impairment of the muscle contractions that move food through the digestive tract.

Identifier: DOID:0080072
Synonyms: chronic idiopathic intestinal pseudo-obstruction; chronic intestinal pseudo-obstruction; chronic intestinal pseudoobstruction; deficiency of argyrophil myenteric plexus; enteric neuropathy; familial visceral neuropathy, autosomal recessive
Parent terms: is a colonic disease; is a ileus; is a nervous system disease
Child terms with annotated genes: chronic atrial and intestinal dysrhythmia (1); megacystis-microcolon-intestinal hypoperistalsis syndrome (6); mitochondrial DNA depletion syndrome 8A (6); neuronal intestinal dysplasia type A (1); X-linked chronic idiopathic intestinal pseudo-obstruction (1); Familial Visceral Myopathy (8); Mungan Syndrome (1); X-Linked Hydrocephalus, with Congenital Idiopathic Intestinal Pseudoobstruction (1)
Evidence codes: IAGP association of genotype and phenotype; IMP mutant phenotype; ISO sequence orthology

Genes annotated directly (11):
- Flna (filamin, alpha): ISO from ClinVar
- Clmp (CXADR-like membrane protein): ISO from CTD
- Lmod1 (leiomodin 1 (smooth muscle)): ISO from ClinVar
- Actg2 (actin, gamma 2, smooth muscle, enteric): ISO from ClinVar PMID:22960657
- Rb1 (RB transcriptional corepressor 1): IMP PMID:24177421
- Kcna1 (potassium voltage-gated channel, shaker-related subfamily, member 1): ISO from ClinVar
- Erbb3 (erb-b2 receptor tyrosine kinase 3): ISO from CTD; ISO from ClinVar PMID:25741868
- Actg1 (actin, gamma, cytoplasmic 1): ISO from ClinVar PMID:25741868
- Tfap2b (transcription factor AP-2 beta): ISO from ClinVar PMID:25741868
- Chd8 (chromodomain helicase DNA binding protein 8): ISO from ClinVar PMID:25741868
- Kat6a (K(lysine) acetyltransferase 6A): ISO from ClinVar PMID:17374998

Genes annotated directly: IAGP from MouseDO (4):
Nup35, Pten, Spry2, Tlx2

Further genes annotated to more specific terms (13):
Myh11, mt-Tw, Tymp, Mylk, Myl9, Rad21, Ncaph2, Rrm2b, Chrm3, L1cam, Sgo1, Sco2, Polg
